asparagine transmembrane import into vacuole
Candida dubliniensis CD36, Gene Ontology annotations

The directed movement of asparagine into the vacuole across the vacuolar membrane.

Identifier: GO:1990591
Parent terms: is a amino acid transmembrane import into vacuole; is a asparagine transmembrane transport
Aspect: biological process
Evidence codes: IEA electronic annotation

Genes annotated directly (1):
- CD36_43440 (uncharacterized protein): acts upstream of or within, IEA
